Organism: Drosophila melanogaster
Source: Gene Ontology annotations
Aspect: molecular function
Evidence codes: IDA direct assay; IEA electronic annotation; ISS sequence or structural similarity; NAS non-traceable author statement

Genes annotated directly (3):
- Eh: enables, IEA
- ETH: enables, IDA PMID:10601653; NAS PMID:11381038
- Hug (Hugin): enables, ISS PMID:12204246

GO term: ecdysis-triggering hormone activity
The action characteristic of ecdysis-triggering hormone, a peptide hormone that, upon receptor binding, initiates pre-ecdysis and ecdysis (i.e. cuticle shedding) through direct action on the central nervous system.
Identifier: GO:0008255
Parent terms: is a neuropeptide hormone activity
